myelin assembly
Gallus gallus, Gene Ontology annotations

The process in which the wraps of cell membrane that constitute myelin are laid down around an axon in the central or peripheral nervous system.

Identifier: GO:0032288
Synonyms: myelin sheath assembly
Parent terms: is a cellular component assembly involved in morphogenesis; part of myelination
Child terms with annotated genes: paranodal junction assembly (2); central nervous system myelin formation (3); peripheral nervous system myelin formation (1)
Aspect: biological process
Evidence codes: IEA electronic annotation

Genes annotated directly (1):
- MBP (myelin basic protein): involved in, IEA

Further genes annotated to more specific terms (6):
A0A8V0YVX2, CD9, CNTN1, CNTNAP1, MIOS, TENM4
